# Listeria infection

Organism: Homo sapiens
Source: Enrichr library Rare Diseases GeneRIF Gene Lists
Set type: genes associated with a disease
Resource: https://www.ncbi.nlm.nih.gov/gene/about-generif

Genes (103):
ADIPOQ ADORA3 ARHGDIB ATG16L1 BAHD1 BDKRB2 CALCOCO2 CARD8 CASP12 CBLL1 CD244 CD274 CD28 CD40 CD44 CD81 CDC42 CDH1 CHUK DDX3X DEFA6 DUOX2 EIF2AK1 ENTPD1 EZR
FAS FASLG GBP5 GSDMD H3-4 HAVCR2 HGF HLA-B HLA-DQB1 HMGB1 HSP90B1 IDO1 IFI16 IFI30 IFNB1 IFNG IFNGR1 IL15 IL17A IL1R1 IL22 IL6R IL7R ISG15 ITCH
ITGB1 ITGB7 ITK KNG1 LGALS8 MAP3K8 MDM2 MET MICA MTOR MVP MYH9 NEXN NLRP1 NLRP3 NOD2 OCRL PIK3C2A PLA2G2A PML PTPN2 RABEP1 RAPH1 RHOA RIGI
RIPK2 ROCK1 ROCK2 RUBCN S100A9 SH2D4A SIRT2 SNX8 SOX2 SQSTM1 SRC STAT1 STING1 TBK1 TERT TLR10 TLR4 TNF TNFRSF4 TNFRSF6B TNFRSF9 TP53 TRAF3 TSC2 UBE2I
USP15 VSIG4 XCR1
